microRNA set: GO0031410 cytoplasmic vesicle
Species: Homo sapiens
Database: miEAA, miRWalk GO mature

microRNAs (100):
- hsa-let-7a-5p
- hsa-let-7b-5p
- hsa-let-7c-5p
- hsa-let-7d-5p
- hsa-miR-1-3p
- hsa-miR-100-5p
- hsa-miR-101-3p
- hsa-miR-103a-3p
- hsa-miR-106b-5p
- hsa-miR-107
- hsa-miR-10a-5p
- hsa-miR-10b-5p
- hsa-miR-122-5p
- hsa-miR-1229-3p
- hsa-miR-124-3p
- hsa-miR-125a-5p
- hsa-miR-125b-5p
- hsa-miR-126-3p
- hsa-miR-128-3p
- hsa-miR-129-5p
- hsa-miR-1296-5p
- hsa-miR-1301-3p
- hsa-miR-130b-3p
- hsa-miR-132-3p
- hsa-miR-146a-5p
- hsa-miR-148b-3p
- hsa-miR-149-5p
- hsa-miR-150-5p
- hsa-miR-152-3p
- hsa-miR-155-5p
- hsa-miR-16-5p
- hsa-miR-17-5p
- hsa-miR-181a-5p
- hsa-miR-183-5p
- hsa-miR-186-5p
- hsa-miR-18a-3p
- hsa-miR-18a-5p
- hsa-miR-192-5p
- hsa-miR-193b-3p
- hsa-miR-196a-5p
- hsa-miR-197-3p
- hsa-miR-199a-5p
- hsa-miR-19b-3p
- hsa-miR-204-5p
- hsa-miR-20a-5p
- hsa-miR-21-5p
- hsa-miR-210-3p
- hsa-miR-215-5p
- hsa-miR-218-5p
- hsa-miR-22-3p
- hsa-miR-221-3p
- hsa-miR-224-5p
- hsa-miR-23b-3p
- hsa-miR-24-3p
- hsa-miR-25-3p
- hsa-miR-26a-5p
- hsa-miR-26b-5p
- hsa-miR-27b-3p
- hsa-miR-30a-5p
- hsa-miR-30b-3p
- hsa-miR-30c-5p
- hsa-miR-32-5p
- hsa-miR-320a-3p
- hsa-miR-320c
- hsa-miR-324-3p
- hsa-miR-324-5p
- hsa-miR-328-3p
- hsa-miR-330-5p
- hsa-miR-331-3p
- hsa-miR-335-5p
- hsa-miR-339-5p
- hsa-miR-346
- hsa-miR-34a-5p
- hsa-miR-34b-5p
- hsa-miR-34c-5p
- hsa-miR-361-5p
- hsa-miR-362-3p
- hsa-miR-373-3p
- hsa-miR-374b-5p
- hsa-miR-375-3p
- hsa-miR-377-3p
- hsa-miR-378a-3p
- hsa-miR-378a-5p
- hsa-miR-423-3p
- hsa-miR-425-5p
- hsa-miR-484
- hsa-miR-562
- hsa-miR-615-3p
- hsa-miR-628-3p
- hsa-miR-7-5p
- hsa-miR-744-5p
- hsa-miR-766-3p
- hsa-miR-769-3p
- hsa-mir-877
- hsa-miR-877-5p
- hsa-miR-9-5p
- hsa-miR-92a-3p
- hsa-miR-93-5p
- hsa-miR-940
- hsa-miR-98-5p
